# cell cycle phase transition

Organism: Caenorhabditis elegans
Source: Gene Ontology annotations
Aspect: biological process
Evidence codes: ISS sequence or structural similarity

The cell cycle process by which a cell commits to entering the next cell cycle phase.

Genes annotated directly (1):
- tipn-1 (Protein TIPIN homolog): involved in, ISS

Further genes annotated to more specific terms (35):
- apc-1 (Anaphase-promoting complex subunit 1)
- apc-2 (Anaphase-promoting complex subunit 2)
- cdc-25.1 (M-phase inducer phosphatase cdc-25.1)
- cdc-25.2 (M-phase inducer phosphatase;M-phase inducer phosphatase cdc-25.2)
- cdc-25.3 (M-phase inducer phosphatase cdc-25.3)
- cdc-25.4 (M-phase inducer phosphatase)
- cdk-1 (Cyclin-dependent kinase 1)
- cdk-2 (Cyclin-dependent kinase 2;cyclin-dependent kinase)
- cdk-4 (Cyclin-dependent kinase 4 homolog)
- cdk-8 (Cyclin-dependent kinase 8)
- cec-10 (Chromo domain-containing protein)
- cks-1 (Cyclin-dependent kinases regulatory subunit)
- cya-1 (G2/mitotic-specific cyclin-A1)
- cya-2 (Cyclin-like domain-containing protein)
- cyb-1 (G2/mitotic-specific cyclin-B1)
- cyb-2.1 (G2/mitotic-specific cyclin-B)
- cyb-2.2 (Cyclin N-terminal domain-containing protein)
- cyb-3 (G2/mitotic-specific cyclin-B3)
- cyd-1 (G1/S-specific cyclin-D)
- cye-1 (G1/S-specific cyclin-E)
- emb-30 (Abnormal embryogenesis protein 30)
- F08F1.9 (Cyclin-like domain-containing protein)
- fzy-1 (WD repeat-containing protein fzy-1)
- lin-29 (C2H2-type domain-containing protein;Zinc finger transcription factor lin-29)
- mab-10 (NAB transcription cofactor mab-10)
- mat-1 (Cell division cycle protein 27 homolog)
- pam-1 (Puromycin-sensitive aminopeptidase)
- pph-6 (Serine/threonine-protein phosphatase 6 catalytic subunit)
- R02F2.1 (Cyclin-like domain-containing protein)
- sad-1 (Serine/threonine kinase SAD-1)
- T07F10.5 (BRCT domain-containing protein)
- T12C9.7 (CYCLIN domain-containing protein;Cyclin-like domain-containing protein)
- T24A6.1 (GNAT family N-acetyltransferase)
- wts-1 (Serine/threonine-protein kinase WARTS homolog)
- Y71G12B.27 (Cyclin-dependent kinases regulatory subunit)

Identifier: GO:0044770
Synonyms: cell cycle transition
Parent terms: is a cell cycle process
Child terms with annotated genes: meiotic cell cycle phase transition (4); mitotic cell cycle phase transition (32); metaphase/anaphase transition of cell cycle (5); cell cycle G2/M phase transition (8); cell cycle G1/S phase transition (19)
